# dendrite membrane (GO:0032590)

Organism: Caenorhabditis elegans
Source: WormEnrichr library Coexpression Predicted GO Cellular Component 2018
Set type: genes predicted for the term from their co-expression with genes already linked to it

Genes (200):
abts-3, acr-12, acr-14, acr-15, acr-19, acr-2, amt-3, apl-1, aptf-1, arl-3, ast-1, avr-14, B0198.3, bam-2, bbs-1, C56G2.4, cal-4, casy-1, cdk-14, cdkl-1, ceh-17, ceh-24, ceh-31, ceh-48, ceh-6,
cfi-1, cha-1, che-12, che-13, che-2, che-3, cho-1, ckk-1, clh-2, cmk-1, ctbp-1, cup-4, daf-19, daf-38, daf-5, dgk-1, dop-1, dop-2, dop-3, dop-5, dop-6, dyc-1, dyf-1, dyf-18, dyf-6,
dyn-1, egl-2, egl-21, egl-23, egl-30, egl-47, exc-5, exc-7, F26E4.3, F43C9.2, F47G4.4, fax-1, feh-1, fmi-1, gar-1, gar-2, gar-3, gcy-18, gcy-8, glc-3, glc-4, glr-1, gnrr-4, gpa-2, gpa-7,
hif-1, hlb-1, hot-1, hot-5, ida-1, ift-20, ift-74, inpp-1, ins-1, jac-1, jkk-1, jnk-1, jun-1, kin-2, kin-29, klp-13, lad-2, ldb-1, lev-1, lev-10, lgc-20, lgc-23, lgc-25, lgc-26, lgc-28,
lgc-38, lgc-39, lgc-4, lgc-41, lgc-46, lgc-55, lgc-56, lgc-57, lgc-58, lim-4, lim-7, lim-9, lite-1, lron-14, mab-9, magi-1, mapk-15, mdl-1, mec-17, mec-3, mec-4, mec-7, mgl-3, mod-1, mpz-1,
ncx-4, nhr-3, nmr-1, npr-1, npr-16, npr-18, npr-27, npr-3, odr-2, osm-10, osm-5, pag-3, pef-1, plx-2, ptl-1, ptp-1, qui-1, rab-3, rhgf-2, rig-3, rpm-1, sad-1, scd-2, seb-3, sem-4,
ser-2, ser-7, shw-1, slo-2, sng-1, sol-1, syd-9, syg-1, syg-2, tax-6, tba-5, tbc-16, tbc-8, trk-1, trp-1, trp-2, tsp-7, ttx-1, twf-2, twk-17, twk-29, twk-35, twk-43, tyra-2, tyra-3,
ubc-17, unc-1, unc-10, unc-103, unc-104, unc-115, unc-16, unc-17, unc-18, unc-25, unc-3, unc-30, unc-38, unc-4, unc-46, unc-58, unc-6, unc-73, unc-77, unc-79, unc-80, unc-86, vab-3, zag-1, zfh-2
